# TBX10 (T-box transcription factor 10)

Organism: Homo sapiens
Source: ChEA3 tissue library, liver
Content: genes co-expressed with the factor in samples of this tissue

Co-expressed genes (300):
TEX46, RPS15AP7, RP11-68E19.1, AC009133.23, RP11-463C14.1, MRPS18CP4, ISCA1P3, AC006335.2, RP13-650G11.1, TRBV21-1, FABP4, XRCC6P3, SULT6B1, TRGVA, AK4P4, FAM204CP, RP11-776A13.2, CD300LG, RPS29P20, NT5CP1, C19orf73, TRBV10-1, RPL31P57, RP11-622A1.1, OR52N4,
DNAJB1P1, EPS8L2, RP11-175B9.3, CTD-2550O8.7, PABPC1P7, KRTAP5-6, CSTL1, SUB1P4, RP11-466C23.5, AC096582.9, AL022345.10, RP11-307L3.2, AC092566.1, ELOCP29, PSMC1P5, HSPE1P25, KRTAP5-3, RP11-159F24.2, ACY3, CCS, RP11-108F13.2, ATP5PDP2, RP11-710M11.1, RP11-101E5.7, GSTA9P,
RP11-62H7.2, AC004066.2, LCN6, INSRR, PLA2G12AP1, TRAJ22, AK4P2, USP50, WASH4P, HMHB1, RP11-407N8.4, TAF6L, RP11-467H10.1, CTD-2021A8.3, RP1-81D8.4, CTB-63M22.1, RPS26P3, RPL13AP17, CTC-338M12.13, RP11-290P14.2, RP11-178L8.4, CCDC87, PRDX3P4, CLDND2, MTATP6P26,
FBXL21P, RBMXL2, PROKR2, HIGD1C, AC110615.1, UBXN1, VIL1, VN1R84P, OSGEP, SMO, RP11-172F4.2, RPS27P29, PRAP1, TRBV3-1, DIABLO, ENSAP2, C1orf115, FKBP2, PRSS36, SERBP1P3, TRMU, AC009302.2, RP11-206F17.2, XAGE3, AC083822.2,
RP4-655L22.4, IRF5, RP11-613M10.9, C11orf98, RP5-901A4.4, RP11-886H22.1, CELP, RP11-152C15.1, TRBV6-2, KB-1027C11.4, RP5-854E16.2, RP13-258O15.1, GOLGA6L3P, MIIP, RP11-219G17.6, RP11-29H23.7, CTD-3074O7.11, AC079354.6, RERGL, CYP4F36P, YY1P1, PIP4P1, OR2B7P, B4GAT1, HMGB3P24,
SERP2, FRS3, RPL9P29, TMEM223, RPL17P45, SNRPCP14, HSPB9, CTD-3018O17.5, HMGB1P41, NDUFV1, GUCY2D, PPP1R14BP2, AC011290.5, RP11-115M14.1, HABP4, MROH5, IZUMO4, ZNHIT1, NUDT8, GNG3, DYNC1I2P1, RP11-467L13.4, GGTLC3, ASCL2, ADM5,
RP4-740C4.5, ELP1, PTGES3P2, BUD13, LCN10, RP11-203I16.7, DOC2GP, TEX38, CHKA, MTCO3P43, XXBAC-BPG299F13.15, OTOA, TRBV4-2, RP11-577H5.1, RP11-261C10.7, AIP, AC005102.1, RP11-636N17.1, CHCT1, AC009237.4, RP11-109N23.6, TRIM51FP, RP11-477G18.2, GPR6, RP11-64K12.1,
RP11-312A15.1, CBLN1, UFSP1, CXorf65, RBM4, RPS20P14, TPTE2P4, RP4-800M22.4, BOD1P2, ZNF786, LRRC10, CALM1P2, OR8J1, CICP3, BRMS1, RP11-390F4.2, LA16C-60G3.5, AC097713.5, MRPS5P3, ZNF214, RP11-517P14.7, CHADL, SYS1-DBNDD2, CTD-2325A15.3, DECR2,
KRTAP10-13P, PSME2, EMC9, RP11-98H4.1, PIDD1, DUX4L27, TOLLIP, IGHVIII-76-1, OR51F5P, SNRNP35, GPANK1, CEACAMP3, CTD-2014N11.2, MALSU1, MRPL28, HSPA1L, AGGF1P8, SPMIP6, RP11-578F21.6, AC004951.5, C9orf50, ZNF771, UPF3A, NOP56P1, RP11-499O7.4,
PA2G4P3, INTS4P2, RP4-654C18.1, UBBP5, OR11H7, RPL36AP41, MTCO3P35, RP5-1174J21.2, RPL14P3, RPL22P19, MIR1915HG, AIFM3, NTAN1, C11orf40, KRTAP12-1, RPSAP46, RP11-321E2.7, CTD-2318O12.1, ZC3H18, DXO, CICP24, SLC35D2, RPL21P5, SLC25A6P1, CLUHP5,
ALDH7A1, TRBV19, RP11-467I20.3, RHBDD2, YIF1A, TRBV9, IGKV1OR2-11, IGKV1OR2-9, RP11-758M4.3, RABGGTA, XTBD1, APEX1, PRAMENP, PDE6C, OR5H1, OR51L1, PPFIA3, AC079781.5, CACNB4, RP11-278J20.2, RP11-332P22.2, SSC4D, PHLDB3, PARS2, AC005776.1,
KRTAP5-1, UPK3BP1, CLDN23, COX6A2, STX4, NXF1, MTND1P35, RP11-582E3.5, NKIRAS2, HIGD1AP11, PIH1D1, LCE3E, RP11-321E2.8, RP11-813P10.1, TAAR5, NDUFS8, AC100821.1, APOA2, AC005019.2, TRARG1, CTD-3018O17.6, SRP72P1, SRRM1P2, TRAV15, AOX3P
